AM-630
Homo sapiens, DSigDB

Evidence: PubChem bioassay activity

Targets (4):
- ALDH1A1 (aldehyde dehydrogenase 1 family member A1): Potency 5.0119 uM
- CYP1A2 (cytochrome P450 family 1 subfamily A member 2)
- CYP3A4 (cytochrome P450 family 3 subfamily A member 4): Potency 5.0119 uM
- TSHR (thyroid stimulating hormone receptor): Potency 6.3096 uM
